Diabetic Cardiomyopathies
Homo sapiens, Enrichr library DisGeNET

Set type: genes associated with a disease
Resource: https://www.disgenet.org

Genes (53):
PIM1 KNG1 EPO KRIT1 INS RYR2 MAOA AGT CRP HNF1A MIAT TERF2IP PLN CAV3 MIR22 BEST1 CALM3 TNF SLC25A4 APOA1 DAPK2 TXNRD3 NPPA GJA1 CALM2
LEP KLK1 PHB1 INPP5F CALM1 FGF1 NGF RABGEF1 RAP1A ATP6AP2 CAMKMT NR1I2 CYP2J2 MAT2B NECTIN1 FN1 REN EDN1 SPP1 OGA DECR1 LONP1 MYH6 ATP2A2 NFE2L2
TXNIP IGF1 AGTR2
